Organism: Escherichia coli K-12
Source: Gene Ontology annotations
Aspect: biological process
Evidence codes: IBA biological aspect of ancestor; IDA direct assay; IEA electronic annotation; IMP mutant phenotype

Genes annotated directly (11):
- cmoA (carboxy-S-adenosyl-L-methionine synthase): acts upstream of or within, IMP PMID:23676670 | involved in, IEA; IBA
- cmoB (tRNA U34 carboxymethyltransferase): acts upstream of or within, IDA PMID:23676670 | involved in, IEA
- cmoM (tRNA cmo(5)U34 methyltransferase): acts upstream of or within, IMP PMID:26681692
- mnmC (fused tRNA 5-aminomethyl-2-thiouridylate methyltransferase and tRNA 5-aminomethyl-2-thiouridylate synthase): acts upstream of or within, IMP PMID:21306992 | involved in, IBA
- mnmE (5-carboxymethylaminomethyluridine-tRNA synthase GTPase subunit): acts upstream of or within, IDA PMID:19767610; IMP PMID:6427754 | involved in, IBA
- mnmG (5-carboxymethylaminomethyluridine-tRNA synthase subunit MnmG): acts upstream of or within, IDA PMID:19767610; IMP PMID:6427754 | involved in, IEA; IBA
- selU (tRNA 2-selenouridine synthase): acts upstream of or within, IMP PMID:14594807; IMP PMID:22983156 | involved in, IEA; IBA
- trhO (tRNA U34 hydroxylase TrhO): acts upstream of or within, IMP PMID:31253794 | involved in, IBA
- trhP: acts upstream of or within, IMP PMID:31253794; IMP PMID:31358606 | involved in, IBA
- yfjP (putative GTP-binding protein YfjP): involved in, IBA
- ykfA (putative GTP-binding protein YkfA): involved in, IBA

Further genes annotated to more specific terms (7):
tusE tusB tusD mnmA iscS tusA tusC

GO term: tRNA wobble uridine modification
The process in which a uridine at position 34 of a tRNA is post-transcriptionally modified. The wobble nucleoside of the tRNA sequence  (position 34) corresponds to the first position of the anticodon.
Identifier: GO:0002098
Parent terms: is a tRNA wobble base modification
Child terms with annotated genes: tRNA wobble position uridine thiolation (7); tRNA wobble base 5-methoxycarbonylmethyl-2-thiouridinylation (2)
